# KDM5B (part 1 of 2)

Organism: Homo sapiens
Source: Harmonizome dataset ChEA Transcription Factor Targets
Set type: transcription factor
Association: target gene-transcription factor associations from low-throughput or high-throughput transcription factor functional studies
Measurement: association by data aggregation

lysine (K)-specific demethylase 5B.  (NCBI Entrez Gene Database, 10765)

Genes (3555):
AARS1, ABCA13, ABCA5, ABCB11, ABCC1, ABCC4, ABCC5, ABCD3, ABCE1, ABCG2, ABI3, ABI3BP, ABL2, ABR, ABRAXAS1, ABRAXAS2, ABT1, ACACA, ACAP1, ACAT2, ACBD3, ACIN1, ACLY, ACSL1, ACSL3,
ACSM4, ACTL6A, ACTN1, ACTN4, ACTR2, ACTR3, ACTR8, ACVR2A, ADAM12, ADAM22, ADAM23, ADAM24P, ADAM9, ADAMTS18, ADAMTS2, ADARB1, ADARB2, ADAT1, ADGRD1, ADGRE5, ADGRF5, ADGRG1, ADGRG5, ADGRG7, ADGRL1,
ADGRV1, ADH5, ADM, ADNP, ADORA2B, ADPGK, ADRA1B, ADRB3, ADSL, ADSS2, AEBP2, AEN, AFDN, AFF1, AFF3, AFF4, AFG2A, AFG3L1P, AFG3L2, AFTPH, AGBL4, AGFG1, AGGF1, AGK, AGPAT5,
AGPS, AHCTF1, AHCYL1, AHI1, AHSA2P, AIDA, AIG1, AIMP1, AJM1, AKAP1, AKAP10, AKAP12, AKAP8, AKIRIN1, AKIRIN2, AKR1A1, AKT3, AKTIP, ALDH3A2, ALG13, ALG6, ALKBH1, ALKBH5, ALKBH8, ALPL,
ALS2, ALX1, ALX4, ALYREF, AMMECR1L, AMPH, AMZ2, ANAPC1, ANAPC10, ANAPC11, ANAPC5, ANAPC7, ANGPTL3, ANK1, ANKFY1, ANKHD1, ANKLE2, ANKRD10, ANKRD11, ANKRD13C, ANKRD17, ANKRD28, ANKRD33B, ANKRD45, ANLN,
ANO2, ANXA6, ANXA7, AP1AR, AP1B1, AP1G1, AP1G2, AP1M1, AP2B1, AP3B1, AP3D1, AP3M1, AP3M2, AP4E1, APBB1IP, APBB2, APC, API5, APLP2, APOOL, APPBP2, APPL1, AQP11, AQR, ARAP3,
ARB2A, ARCN1, ARFGAP1, ARG1, ARGLU1, ARHGAP11A, ARHGAP19, ARHGAP23, ARHGAP35, ARHGAP44, ARHGAP5, ARHGEF18, ARID1A, ARID1B, ARID2, ARID4A, ARID5B, ARIH1, ARIH2, ARK2C, ARL14EP, ARL4A, ARL4D, ARL5B, ARL5C,
ARL6, ARL6IP6, ARMC3, ARMC8, ARNT, ARPC2, ARRDC3, ARSG, ASAH1, ASB3, ASCC2, ASCC3, ASF1A, ASF1B, ASH1L, ASH2L, ASIC2, ASNS, ASPM, ASPNAT, ASXL1, ASXL2, ASXL3, ATAD1, ATAD2,
ATAD5, ATF2, ATF7, ATF7IP, ATG12, ATG14, ATG16L1, ATG2B, ATG3, ATG4C, ATIC, ATL2, ATL3, ATM, ATMIN, ATOH1, ATP10B, ATP11B, ATP13A1, ATP13A3, ATP1A1, ATP1B3, ATP2A2, ATP5F1A, ATP5F1B,
ATP5F1C, ATP5MC1, ATP5MK, ATP5PB, ATP5PF, ATP6V0A1, ATP6V1B1, ATP6V1B2, ATP6V1C1, ATP9A, ATPAF1, ATPAF2, ATR, ATRIP, ATRNL1, ATRX, ATXN10, ATXN1L, ATXN2, ATXN2L, ATXN3, ATXN7L1, AURKA, AURKB, AVL9,
AXIN2, AZIN1, B3GALNT2, B4GALNT2, B4GALT6, BAG4, BAG6, BAHCC1, BAIAP2, BANP, BARD1, BARHL2, BARX1, BARX2, BAZ1B, BAZ2A, BAZ2B, BBC3, BBS4, BCAM, BCAS1, BCAS3, BCAT1, BCCIP, BCKDHB,
BCL11A, BCL11B, BCL6, BCLAF1, BCLAF3, BDP1, BECN1, BHLHE22, BIRC5, BIRC6, BLM, BLMH, BLNK, BLTP2, BLTP3B, BMERB1, BMI1, BMS1, BNIP2, BNIP3, BOD1L1, BOK, BORA, BORCS6, BPNT1,
BPTF, BRAF, BRCA1, BRCA2, BRCC3, BRD2, BRD4, BRD7, BRD8, BRIX1, BROX, BRPF1, BRWD1, BSDC1, BTAF1, BTBD17, BTBD9, BTD, BTF3, BTF3L4, BTG3, BUB1, BUB1B, BUB3, BUD31,
BZW1, BZW2, C10orf88, C16orf46, C16orf86, C17orf78, C18orf54, C19orf12, C19orf44, C1QBP, C2CD3, C2CD5, C2orf72, C4orf51, C5orf24, C5orf34, C6orf62, C9, C9orf85, CABIN1, CABP7, CACHD1, CACNA1E, CACNA2D3, CADM2,
CALCOCO2, CALM2, CALU, CAMK2B, CAMK2D, CAMKMT, CAMTA1, CAND1, CANX, CAP1, CAPN10, CAPN7, CAPRIN1, CAPZA1, CAPZA2, CARS1, CASC3, CASP2, CASP8AP2, CAVIN1, CBFA2T2, CBFB, CBL, CBLL1, CBLN1,
CBX1, CBX2, CBX3, CBX4, CBX5, CBX8, CC2D2A, CCAR1, CCDC112, CCDC117, CCDC124, CCDC127, CCDC14, CCDC167, CCDC174, CCDC186, CCDC25, CCDC40, CCDC42, CCDC43, CCDC47, CCDC59, CCDC6, CCDC66, CCDC7,
CCDC77, CCL22, CCL25, CCNA2, CCNB1, CCNB2, CCNE1, CCNE2, CCNF, CCNG1, CCNI, CCNK, CCNL1, CCNL2, CCNT1, CCNT2, CCNY, CCP110, CCPG1, CCSER1, CCT2, CCT3, CCT4, CCT5, CCT6A,
CCT7, CCT8, CD164, CD244, CD2AP, CD81, CD9, CDC16, CDC23, CDC25A, CDC26, CDC27, CDC37, CDC42, CDC42EP4, CDC45, CDC5L, CDC6, CDC7, CDC73, CDCA2, CDCA4, CDCA5, CDCA7, CDCA8,
CDH1, CDH13, CDH3, CDIN1, CDK1, CDK11B, CDK12, CDK5RAP2, CDK7, CDK8, CDKAL1, CDKN2A, CDKN2C, CDKN2D, CDO1, CDV3, CDX2, CDYL2, CEBPZ, CECR2, CELF1, CELF6, CEMIP2, CENPC, CENPE,
CENPF, CENPI, CENPK, CENPN, CENPU, CENPV, CEP112, CEP152, CEP162, CEP170, CEP19, CEP192, CEP295, CEP295NL, CEP43, CEP57, CEP68, CEP76, CEP78, CEP95, CERT1, CFAP299, CFAP36, CFDP1, CFLAR,
CFTR, CHAF1A, CHD1, CHD2, CHD3, CHD4, CHD6, CHD8, CHD9, CHEK1, CHEK2, CHERP, CHL1, CHMP3, CHMP5, CHORDC1, CHP1, CHRDL2, CHRM1, CHRM4, CHRNA1, CHRNA10, CHRNB1, CHRNB3, CHST5,
CHTF8, CIAO1, CIAPIN1, CILK1, CIP2A, CISD1, CKAP2, CKAP2L, CKAP5, CLCC1, CLCN4, CLCN6, CLDN3, CLEC14A, CLEC16A, CLEC4M, CLINT1, CLK1, CLK2, CLK4, CLMB, CLPB, CLPTM1, CLSPN, CLTA,
CLTC, CLUH, CMTM6, CMTR1, CNBP, CNEP1R1, CNIH3, CNIH4, CNN3, CNOT1, CNOT10, CNOT2, CNOT3, CNOT6, CNOT7, CNOT8, CNOT9, CNTD1, CNTN5, CNTNAP2, COBL, COCH, COG1, COG4, COG5,
COL14A1, COL15A1, COL23A1, COL24A1, COL4A1, COL4A2, COL6A6, COMMD8, COPA, COPB1, COPB2, COPS2, COPS3, COPS4, COPS5, COPS7A, COPS7B, COQ10A, CORO1A, CORO2A, CORO6, COX10, COX11, COX20, COX5A,
COX6C, COX7A2, COX8BP, CPE, CPEB3, CPEB4, CPLANE1, CPSF2, CPSF3, CPSF6, CPSF7, CR2, CRAMP1, CRBN, CREBBP, CREBZF, CRHR1, CRK, CRKL, CRLF1, CRLF3, CRNKL1, CRTAP, CRTC3, CRYL1,
CS, CSAD, CSDE1, CSE1L, CSF2, CSF2RA, CSMD1, CSNK1A1, CSNK1D, CSNK1G1, CSNK2A1, CSNK2A2, CSPP1, CSRP2, CSTF2, CSTF3, CTBP1, CTBP2, CTC1, CTCF, CTDNEP1, CTDP1, CTDSPL2, CTH, CTNNA1,
CTNNA3, CTNNAL1, CTNNB1, CTNND1, CTPS1, CTR9, CTSB, CUEDC1, CUL1, CUL2, CUL3, CUL4B, CUL5, CWC15, CWC22, CWF19L1, CXXC4, CXXC5, CYB5B, CYBRD1, CYFIP1, CYFIP2, CYGB, CYP26B1, CYP4F8,
CYP4X1, CYP51A1, CYRIB, DAAM1, DARS1, DAW1, DBF4, DBR1, DBX1, DCAF1, DCAF12, DCAF8, DCC, DCK, DCLRE1C, DCTD, DCTN1, DCTN4, DCUN1D2, DCUN1D5, DDB1, DDC, DDHD2, DDI2, DDIAS,
DDRGK1, DDX1, DDX10, DDX11, DDX17, DDX18, DDX19A, DDX20, DDX21, DDX23, DDX24, DDX31, DDX39A, DDX39B, DDX3X, DDX42, DDX46, DDX47, DDX5, DDX50, DDX52, DDX56, DDX6, DEAF1, DEGS2,
DEK, DENND2C, DENND6A, DEPTOR, DERA, DERL2, DESI1, DGCR8, DGKE, DGKH, DGKI, DHFR, DHRS3, DHRS7, DHRS7C, DHRSX, DHX15, DHX16, DHX29, DHX30, DHX33, DHX36, DHX38, DHX40, DHX8,
DHX9, DIAPH1, DICER1, DIDO1, DIMT1, DIP2B, DIS3, DKC1, DLC1, DLD, DLG2, DLG4, DLGAP5, DLST, DLX1, DLX2, DLX3, DLX5, DMRT3, DMRTA2, DMTF1, DMXL1, DNAH17, DNAH2, DNAH6,
DNAH8, DNAJA1, DNAJA2, DNAJA3, DNAJB11, DNAJB6, DNAJC1, DNAJC10, DNAJC13, DNAJC14, DNAJC19, DNAJC2, DNAJC21, DNAJC22, DNAJC27, DNAJC7, DNAJC8, DNM1L, DNMT1, DNMT3B, DNTTIP1, DNTTIP2, DOC2B, DOCK2, DOCK5,
DOCK6, DOCK7, DOCK9, DONSON, DPEP1, DPF2, DPH7, DPM1, DPP6, DPY19L2, DPYSL2, DR1, DRAM1, DRG1, DROSHA, DSG4, DSP, DST, DTL, DTNB, DUS2, DUSP11, DUSP6, DYNC1H1, DYNC1I2,
DYNC1LI1, DYNC1LI2, DYNC2H1, DYNC2I1, DYNLL2, DYNLRB1, DYRK1A, DYTN, E2F3, E2F5, EAF1, EAF2, EBF1, EBF2, EBF3, ECPAS, ECT2, EDA2R, EDC3, EDRF1, EED, EEF1E1, EEF1G, EEF2, EEF2K,
EFCAB5, EFCAB6, EFL1, EFNB2, EFR3B, EFTUD2, EGFR, EGLN1, EHBP1, EHMT1, EI24, EIF1AX, EIF2A, EIF2AK3, EIF2B1, EIF2B3, EIF2B5, EIF2S1, EIF2S2, EIF2S3, EIF3A, EIF3B, EIF3C, EIF3D, EIF3E,
EIF3J, EIF3L, EIF3M, EIF4A2, EIF4A3, EIF4B, EIF4E, EIF4E3, EIF4EBP1, EIF4ENIF1, EIF4G1, EIF4G2, EIF4H, EIF5, EIF5A, EIF5B, EIF6, ELAC2, ELAVL1, ELAVL2, ELF2, ELL2, ELL3, ELMO1, ELOVL7,
ELP1, ELP2, ELP3, ELP5, EMB, EME1, EML5, EML6, EMSY, EMX1, EN2, ENAH, ENKD1, ENO1, ENOPH1, ENOX1, ENPP3, ENPP7, EOMES, EP300, EP400, EPB41L4A, EPB41L5, EPC1, EPCAM,
EPHA8, EPN2, EPRS1, EPS15L1, ERAL1, ERBB3, ERCC5, ERCC6L2, ERGIC2, ERH, ERI1, ERI2, ERICH3, ERLEC1, ERLIN1, ERN1, ERP29, ESCO2, ESD, ESF1, ESPL1, ESRP2, ESRRB, ETAA1, ETF1,
ETFDH, ETL4, ETV5, EVI5, EVX1, EVX2, EWSR1, EXOC4, EXOC6, EXOC6B, EXOSC1, EXOSC10, EXOSC2, EXOSC7, EXOSC8, EXOSC9, EYA3, EZH1, EZH2, FADS2, FAF1, FAF2, FAM107A, FAM110C, FAM114A2,
FAM120A, FAM133B, FAM135B, FAM13B, FAM13C, FAM168A, FAM168B, FAM169A, FAM174B, FAM193A, FAM20A, FAM3C, FAM76A, FAM76B, FAM91A1, FANCD2, FANCI, FANCM, FAR2, FARSA, FARSB, FASTKD2, FASTKD4, FAT1, FAT3,
FBH1, FBL, FBLIM1, FBLL1, FBXL13, FBXL2, FBXL20, FBXL3, FBXL5, FBXL8, FBXO11, FBXO15, FBXO3, FBXO30, FBXO32, FBXO38, FBXO47, FBXO5, FBXO9, FBXW11, FBXW2, FBXW4, FBXW7, FCF1, FCHO1,
FDFT1, FEM1C, FERMT2, FFAR3, FFAR4, FGD4, FGF12, FGF20, FGF4, FGF9, FGFR1, FGFR1OP2, FHIP1B, FIGNL1, FIP1L1, FIRRM, FITM2, FKBP3, FLCN, FLJ22184, FLNB, FLT1, FMNL2, FN1, FN3KRP,
FNBP1L, FNBP4, FNDC3A, FNIP1, FNTA, FOXA1, FOXA2, FOXB1, FOXB2, FOXC2, FOXD1, FOXD2, FOXD4, FOXF1, FOXF2, FOXG1, FOXI3, FOXK2, FOXL2, FOXN1, FOXP2, FOXRED1, FRA10AC1, FREM3, FRG1,
FRMD3, FRMD4B, FRMD5, FRRS1, FRY, FSAF1, FTO, FTSJ3, FUBP1, FUBP3, FUS, FUT2BP, FUT8, FUZ, FXR1, FXR2, FYB1, FYRD1, FYTTD1, FZD2, FZD6, G2E3, G3BP1, G3BP2, GAB1,
GABBR1, GABPA, GABPB1, GABRA6, GABRG3, GABRP, GABRR2, GAD1, GAD2, GAK, GALNT18, GALNT2, GALNT7, GALNTL6, GANAB, GAP43, GAPVD1, GAREM1, GARS1, GART, GATA3, GATA4, GATA6, GATAD2A, GATAD2B,
GATB, GBF1, GBX2, GCFC2, GCSH, GDF11, GDF6, GDI2, GDPD1, GEMIN5, GEN1, GFM2, GFPT2, GGA2, GGA3, GGNBP2, GHITM, GHRL, GID8, GIGYF2, GJA5, GJC1, GJD3, GK5, GLDC,
GLE1, GLG1, GLIPR1, GLO1, GLOD4, GLRA1, GLRA3, GLS2, GLT8D1, GLUD1, GLYCTK, GLYR1, GMCL1, GMDS, GMEB1, GMNN, GMPS, GNA12, GNB1, GNG2, GNL2, GNL3, GNL3L, GNPAT, GNPDA1,
GNPNAT1, GOLGA4, GOLGA7, GOLGB1, GOLM2, GOLPH3L, GOPC, GORASP2, GOSR1, GOSR2, GOT1L1, GPAT4, GPATCH3, GPBP1, GPBP1L1, GPM6A, GPN1, GPR39, GPRC5C, GPRC6A, GPRIN3, GPSM2, GPT2, GRB10, GRB2,
GREB1L, GRID2, GRIK2, GRPEL2, GRSF1, GSE1, GSPT1, GSTA4, GSTZ1, GSX1, GSX2, GTF2A1, GTF2B, GTF2E1, GTF2E2, GTF2H1, GTF2H2, GTF3C1, GTF3C2, GTF3C4, GTPBP10, GTPBP3, GTPBP4, GUF1, H1-0,
H2AZ2, HADHA, HAND1, HAND2, HAPSTR1, HAS3, HASPIN, HAT1, HAUS4, HAUS6, HBP1, HBS1L, HCFC1, HDAC4, HDDC2, HDIP1, HDLBP, HEATR1, HEATR3, HEATR6, HECTD1, HECTD3, HECW1, HELLS, HELQ,
HELT, HELZ, HERC1, HERC4, HERPUD1, HES1, HEXB, HEXIM2, HHEX, HIC1, HIF1A, HIF1AN, HIKESHI, HINT1, HIP1R, HIPK2, HIRA, HIVEP2, HJURP, HLA-DOB, HLCS, HLTF, HLX, HMBOX1, HMCES,
HMG20A, HMGCLL1, HMGCR, HMGN1, HMGN2, HMGXB3, HMGXB4, HMMR, HMOX1, HMX1, HMX2, HNF1B, HNRNPA2B1, HNRNPA3, HNRNPAB, HNRNPC, HNRNPD, HNRNPDL, HNRNPH1, HNRNPH3, HNRNPK, HNRNPLL, HNRNPM, HNRNPR, HNRNPU,
HNRNPUL1, HNRNPUL2, HOOK1, HORMAD2, HOXA10, HOXA2, HOXA3, HOXA6, HOXA7, HOXA9, HOXB13, HOXB2, HOXB3, HOXB4, HOXB5, HOXB6, HOXB7, HOXB8, HOXB9, HOXC10, HOXC11, HOXC12, HOXC13, HOXC6, HOXC8,
HOXC9, HOXD10, HOXD11, HOXD12, HOXD13, HOXD3, HOXD8, HOXD9, HP1BP3, HPGD, HROB, HS3ST5, HSF2, HSP90B1, HSPA14, HSPA2, HSPA4, HSPA5, HSPA9, HSPBAP1, HSPD1, HSPG2, HSPH1, HTR2B, HTT,
HUS1, HUWE1, HYCC1, HYDIN, HYLS1, IARS1, IARS2, IBTK, IDE, IDH3A, IER5, IFNA13, IFRD1, IFT20, IFT46, IFT80, IGF2BP1, IGF2BP3, IGFBP2, IGSF8, IGSF9B, IHO1, IK, IKZF1, IL12RB1,
IL13, IL17RE, IL2, IL6ST, ILF2, ILF3, IMMT, IMPACT, INCENP, ING2, INHBB, INIP, INO80, INPP5D, INPP5E, INTS11, INTS13, INTS14, INTS2, INTS3, INTS4, INTS6, INTS8, INVS, IPO11,
IPO5, IPO7, IPO9, IPPK, IQCB1, IQGAP2, IREB2, IRF1, IRF6, IRGM, IRX1, IRX3, IRX5, ISL2, ISLR2, IST1, ITGA1, ITGA6, ITGAE, ITGB1, ITGB3, ITLN1, ITM2C, ITPRIP, ITSN2,
IVNS1ABP, IWS1, JADE1, JADE2, JAM2, JARID2, JAZF1, JMJD1C, JMJD4, JMJD6, JPH2, JPH4, JPT2, KANSL1, KANSL1L, KANSL2, KANSL3, KARS1, KAT2B, KAT6A, KAT6B, KAT7, KATNA1, KATNAL2, KATNB1,
KATNBL1, KBTBD8, KCMF1, KCNE3, KCNK13, KCNN2, KCNQ1, KCTD1, KCTD11, KCTD16, KCTD20, KCTD3, KDM1A, KDM1B, KDM2A, KDM2B, KDM3A, KDM4A, KDM4C, KDM5A, KDM5B, KDM5C, KDM6A, KHDC4, KHDRBS1,
KIAA0232, KIAA0586, KIAA0753, KIAA0825, KIF11, KIF13B, KIF14, KIF15, KIF18A, KIF18B, KIF1C, KIF20A, KIF20B, KIF22, KIF23, KIF2A, KIF2C, KIF4A, KIF5B, KIZ, KLF5, KLHDC4, KLHL10, KLHL11, KLHL12,
KLHL21, KLHL25, KLRG2, KMT2A, KMT2C, KMT2E, KNL1, KNTC1, KPNA1, KPNA2, KPNA3, KPNA4, KPNA6, KPNB1, KRAS, KREMEN1, KRR1, KRTAP13-1, KTN1, L3MBTL2, LAMA1, LAMC1, LAMP1, LAMTOR5, LAP3,
LARP1, LARP4, LARP4B, LARS1, LATS1, LBR, LBX1, LCORL, LCTL, LDB2, LDLR, LEAP2, LEF1, LEO1, LETM2, LGALS12, LGR4, LGTN, LHX1, LHX2, LHX4, LHX5, LHX6, LHX8, LHX9,
LIF, LIFR, LIG1, LIG3, LIMCH1, LIMD2, LIN52, LIN9, LMAN1, LMLN, LMNB1, LMO2, LMTK1, LMX1B, LNPEP, LNX1, LOC101928991, LOC152586, LOC728637, LONP1, LONRF1, LPAR2, LPCAT3, LPP, LRP2BP,
LRP3, LRPPRC, LRRC3, LRRC34, LRRC36, LRRC40, LRRC52, LRRC59, LRRK2, LSG1, LSM1, LSM12, LSM14A, LSS, LTA4H, LTAP1, LTBP3, LTK, LTN1, LTV1, LUC7L, LUC7L2, LUC7L3, LYNX1, LZTS1,
M6PR, MACF1, MACO1, MACROD2, MAF, MAFA, MAFB, MAGI2, MAGI3, MAK, MAK16, MALSU1, MAMDC2, MAML1, MAML3, MAMSTR, MAN1B1, MANBA, MAP1B, MAP2K3, MAP3K12, MAP3K3, MAP3K7, MAP4, MAP7,
MAPK1, MAPK1IP1L, MAPK6, MAPK9, MAPRE2, MAPT, MARCHF1, MARCHF5, MARCHF7, MARF1, MARK3, MARS1, MASP2, MAST1, MAST4, MASTL, MAT2A, MAT2B, MATCAP2, MATR3, MAU2, MAX, MBNL2, MBOAT2, MBOAT4,
MBTD1, MBTPS1, MCM10, MCM3, MCM3AP, MCM4, MCM5, MCM6, MCM8, MCM9, MCMBP, MCPH1, MCTP1, MDC1, MDGA2, MDH1, MDH2, MDM2, MDM4, MDN1, MECOM, MED1, MED12L, MED13, MED14,
MED15, MED17, MED19, MED23, MED28, MED4, MED7, MEG3, MEG8, MEGF10, MEIS1, MEIS2, MELK, MELTF, MEST, METAP1, METAP1D, METAP2, METRNL, METTL16, METTL23, METTL2A, METTL3, METTL5, METTL6,
MFAP2, MFAP3, MFAP3L, MFAP4, MGA, MGAT1, MGAT4A, MGAT5, MGME1, MGMT, MIA2, MIA3, MICU3, MID1, MIEF1, MIER1, MINK1, MIR103A1, MIR10A, MIR134, MIR186, MIR323B, MIR382, MIR424, MIR485,
MIR668, MIR7-1, MIR874, MIR98, MIRLET7D, MIS12, MIS18BP1, MIX23, MKI67, MKLN1, MKRN1, MKRN2, MLH1, MLLT6, MLX, MMAA, MMADHC, MME, MMP28, MMS19, MMS22L, MMUT, MNS1, MNX1, MOB1A,
MOB4, MOCOS, MON1B, MON2, MORC1, MORC2, MORC3, MORF4L1, MOS, MPHOSPH10, MPHOSPH8, MPP3, MPV17, MPZL1, MRC1, MRE11, MRI1, MRNIP, MRPL1, MRPL15, MRPL35, MRPL39, MRPL47, MRPL9, MRPS22,
MRPS27, MRPS35, MRS2, MSH2, MSH6, MSI2, MSMO1, MSR1, MSRA, MSX1, MTA2, MTBP, MTCH2, MTCL1, MTDH, MTF2, MTFR1, MTHFD1, MTHFD1L, MTIF2, MTMR2, MTMR3, MTMR4, MTMR7, MTO1

Link: http://www.ncbi.nlm.nih.gov/gene/10765
